Platelet Function Tests (part 2 of 3)
Homo sapiens, Enrichr library PhenGenI Association 2021

Set type: genes mapped to variants associated with a trait
Resource: https://www.ncbi.nlm.nih.gov/gap/phegeni

Genes, continued:
KIF21A KIF25-AS1 KIF26A KIF26B KIF2A KIF2B KIF6 KIFAP3 KIFC3 KIRREL1 KIRREL3 KIRREL3-AS3 KIT KITLG KL KLB KLC2 KLF10 KLF12 KLF13 KLF14 KLF15 KLF3-AS1 KLF4 KLF6
KLF8P1 KLHDC4 KLHDC7A KLHL1 KLHL14 KLHL2 KLHL24 KLHL25 KLHL29 KLHL3 KLHL31 KLHL32 KLHL38 KLHL42 KLHL6 KLHL9 KLK3 KLK5 KLK7 KLK8 KLRC1 KLRG1 KNDC1 KNL1 KNOP1P5
KNTC1 KRAS KRASP1 KRCC1 KRT18P13 KRT18P16 KRT18P19 KRT18P21 KRT18P24 KRT18P32 KRT18P33 KRT18P42 KRT18P47 KRT18P50 KRT18P54 KRT18P63 KRT18P65 KRT19P1 KRT35 KRT37 KRT4 KRT41P KRT42P KRT5 KRT79
KRT83 KRT89P KRT8P1 KRT8P11 KRT8P2 KRT8P21 KRT8P28 KRT8P35 KRT8P37 KRT8P40 KRT8P45 KRTAP29-1 KRTAP9-2 KRTAP9-4 KRTAP9-7 KRTDAP KSR1 KSR2 KTI12 KTN1 KYAT1 KYNU L3HYPDH L3MBTL4 LALBA
LAMA1 LAMA2 LAMA3 LAMA4 LAMA5 LAMB2 LAMB2P1 LAMB4 LAMC3 LAMTOR3 LARGE-AS1 LARGE1 LARP1BP1 LARP7P4 LARS2-AS1 LAT2 LATS2 LAX1 LBP LBR LBX1-AS1 LBX2 LCE5A LCEP1 LCEP2
LCLAT1 LCOR LCP1 LDAH LDB2 LDB3 LDC1P LDHAL6CP LDHAP3 LDHBP3 LDLRAD3 LDLRAD4 LECT2 LEF1-AS1 LENG8 LEP LEPR LETM1 LETR1 LGALSL LGI1 LGI2 LGMNP1 LGR4 LGR5
LGR6 LGSN LHCGR LHFPL6 LHPP LHX2 LHX4 LHX5 LHX8 LHX9 LIAT1 LIFR LIG1 LIG4 LIMCH1 LIMD1 LIN28AP3 LIN28B LIN7A LINC00052 LINC00111 LINC00112 LINC00113 LINC00173 LINC00184
LINC00210 LINC00243 LINC00251 LINC00261 LINC00276 LINC00290 LINC00293 LINC00297 LINC00298 LINC00299 LINC00305 LINC00308 LINC00310 LINC00312 LINC00314 LINC00317 LINC00320 LINC00323 LINC00327 LINC00330 LINC00331 LINC00332 LINC00343 LINC00347 LINC00351
LINC00378 LINC00382 LINC00395 LINC00410 LINC00424 LINC00433 LINC00443 LINC00445 LINC00457 LINC00458 LINC00460 LINC00466 LINC00469 LINC00470 LINC00473 LINC00474 LINC00479 LINC00485 LINC00494 LINC00499 LINC00507 LINC00520 LINC00534 LINC00536 LINC00540
LINC00547 LINC00548 LINC00550 LINC00558 LINC00563 LINC00571 LINC00572 LINC00574 LINC00578 LINC00581 LINC00583 LINC00587 LINC00595 LINC00598 LINC00603 LINC00607 LINC00609 LINC00613 LINC00615 LINC00616 LINC00618 LINC00619 LINC00620 LINC00626 LINC00636
LINC00641 LINC00642 LINC00644 LINC00645 LINC00648 LINC00658 LINC00659 LINC00663 LINC00670 LINC00673 LINC00676 LINC00681 LINC00682 LINC00698 LINC00700 LINC00701 LINC00702 LINC00703 LINC00707 LINC00708 LINC00709 LINC00824 LINC00837 LINC00838 LINC00844
LINC00845 LINC00861 LINC00867 LINC00871 LINC00877 LINC00879 LINC00882 LINC00886 LINC00887 LINC00895 LINC00898 LINC00900 LINC00906 LINC00907 LINC00908 LINC00919 LINC00922 LINC00923 LINC00924 LINC00926 LINC00929 LINC00930 LINC00938 LINC00939 LINC00941
LINC00943 LINC00944 LINC00951 LINC00963 LINC00967 LINC00970 LINC00971 LINC00977 LINC00987 LINC00992 LINC01007 LINC01014 LINC01015 LINC01019 LINC01020 LINC01029 LINC01043 LINC01049 LINC01070 LINC01080 LINC01082 LINC01085 LINC01088 LINC01099 LINC01101
LINC01107 LINC01108 LINC01111 LINC01115 LINC01116 LINC01121 LINC01122 LINC01132 LINC01134 LINC01140 LINC01141 LINC01142 LINC01152 LINC01160 LINC01163 LINC01164 LINC01165 LINC01182 LINC01194 LINC01205 LINC01206 LINC01208 LINC01209 LINC01216 LINC01229
LINC01234 LINC01235 LINC01241 LINC01242 LINC01243 LINC01248 LINC01249 LINC01250 LINC01254 LINC01255 LINC01257 LINC01258 LINC01262 LINC01267 LINC01277 LINC01301 LINC01310 LINC01344 LINC01353 LINC01359 LINC01376 LINC01377 LINC01426 LINC01443 LINC01446
LINC01451 LINC01479 LINC01482 LINC01484 LINC01491 LINC01492 LINC01495 LINC01500 LINC01505 LINC01508 LINC01521 LINC01522 LINC01533 LINC01547 LINC01550 LINC01551 LINC01553 LINC01554 LINC01558 LINC01559 LINC01561 LINC01581 LINC01588 LINC01591 LINC01592
LINC01609 LINC01617 LINC01618 LINC01619 LINC01621 LINC01679 LINC01699 LINC01933 LINC01947 LINC02027 LINC02089 LINC02113 LINC02208 LINC02389 LINC02393 LINC02694 LINC02716 LINC02817 LINC02870 LINC02872 LINC02877 LINC02880 LINC02885 LINC02888 LINC02898
LINC02901 LINC02903 LINC02906 LINC02907 LINC02911 LINC02914 LINC02915 LINC02961 LINC03041 LINC03103 LINC03122 LINGO2 LINGO3 LIPC LIPG LIPI LIPK LIPT2 LIX1 LMAN2 LMBR1 LMCD1-AS1 LMF1 LMNA LMNB1
LMNTD1 LMO1 LMO2 LMO3 LMO4 LMO7DN LMTK1 LMTK2 LMTK3 LMX1A LMX1B LNPK LNX1-AS2 LNX2 LOC100128006 LOC100128176 LOC100128494 LOC100128714 LOC100128885 LOC100128966 LOC100129055 LOC100129307 LOC100129931 LOC100130207 LOC100130331
LOC100130691 LOC100130705 LOC100130880 LOC100130964 LOC100131047 LOC100131257 LOC100131347 LOC100131635 LOC100133286 LOC100133315 LOC100190940 LOC100286906 LOC100287896 LOC100287944 LOC100289580 LOC100420587 LOC100505530 LOC100505666 LOC100505795 LOC100505817 LOC100506016 LOC100506023 LOC100506127 LOC100506207 LOC100506272
LOC100506274 LOC100506403 LOC100506457 LOC100506675 LOC100506700 LOC100506834 LOC100506895 LOC100506944 LOC100507140 LOC100507424 LOC100507443 LOC100996351 LOC100996770 LOC101060542 LOC101926942 LOC101926955 LOC101926964 LOC101927025 LOC101927043 LOC101927045 LOC101927060 LOC101927062 LOC101927087 LOC101927121 LOC101927156
LOC101927172 LOC101927200 LOC101927210 LOC101927239 LOC101927243 LOC101927282 LOC101927342 LOC101927351 LOC101927404 LOC101927432 LOC101927482 LOC101927484 LOC101927502 LOC101927575 LOC101927587 LOC101927630 LOC101927651 LOC101927664 LOC101927668 LOC101927676 LOC101927687 LOC101927690 LOC101927741 LOC101927789 LOC101927847
LOC101927865 LOC101927882 LOC101927907 LOC101927967 LOC101927998 LOC101928044 LOC101928069 LOC101928118 LOC101928174 LOC101928189 LOC101928223 LOC101928241 LOC101928264 LOC101928268 LOC101928270 LOC101928323 LOC101928333 LOC101928346 LOC101928350 LOC101928351 LOC101928368 LOC101928387 LOC101928418 LOC101928423 LOC101928435
LOC101928464 LOC101928471 LOC101928510 LOC101928516 LOC101928523 LOC101928524 LOC101928554 LOC101928557 LOC101928628 LOC101928635 LOC101928663 LOC101928682 LOC101928710 LOC101928765 LOC101928782 LOC101928814 LOC101928859 LOC101928882 LOC101928893 LOC101928923 LOC101928962 LOC101928964 LOC101928977 LOC101928978 LOC101929098
LOC101929099 LOC101929124 LOC101929128 LOC101929160 LOC101929163 LOC101929199 LOC101929204 LOC101929231 LOC101929268 LOC101929380 LOC101929398 LOC101929415 LOC101929419 LOC101929469 LOC101929475 LOC101929490 LOC101929507 LOC101929529 LOC101929534 LOC101929544 LOC101929549 LOC101929558 LOC101929560 LOC101929563 LOC101929576
LOC101929580 LOC101929596 LOC101929608 LOC101929625 LOC101929631 LOC101929660 LOC102467147 LOC102467213 LOC102467216 LOC102723313 LOC102723340 LOC102723409 LOC102723465 LOC102723488 LOC102723490 LOC102723497 LOC102723543 LOC102723567 LOC102723589 LOC102723617 LOC102723629 LOC102723706 LOC102723791 LOC102723828 LOC102723935
LOC102723944 LOC102723989 LOC102724008 LOC102724050 LOC102724081 LOC102724087 LOC102724102 LOC102724233 LOC102724327 LOC102724344 LOC102724416 LOC102724420 LOC102724444 LOC102724475 LOC102724566 LOC102724571 LOC102724612 LOC102724654 LOC102724661 LOC102724766 LOC102724881 LOC102724885 LOC102724890 LOC102724892 LOC102724919
LOC102724929 LOC102724945 LOC102725019 LOC145845 LOC151121 LOC255187 LOC255654 LOC283045 LOC284294 LOC284798 LOC284898 LOC284930 LOC285423 LOC285638 LOC285692 LOC285768 LOC285819 LOC285889 LOC339059 LOC339166 LOC340512 LOC388882 LOC399716 LOC399886 LOC400499
LOC400655 LOC400794 LOC400800 LOC400870 LOC401040 LOC401281 LOC401324 LOC401478 LOC439951 LOC440173 LOC642484 LOC642696 LOC643339 LOC643542 LOC643733 LOC643923 LOC644135 LOC654841 LOC728730 LOC728739 LOC728989 LOC729506 LOC730100 LOC90768 LONP1
LONRF2 LOXHD1 LOXL3 LOXL4 LPA LPAL2 LPAR1 LPAR3 LPCAT1 LPGAT1 LPIN1 LPIN2 LPL LPP LPP-AS2 LRAT LRATD1 LRATD2 LRBA LRCH1 LRFN2 LRFN3 LRFN5 LRIF1 LRIG1
LRMDA LRP10 LRP12 LRP1B LRP5 LRPPRC LRRC1 LRRC10 LRRC15 LRRC27 LRRC30 LRRC34P2 LRRC37A LRRC3B LRRC47 LRRC4C LRRC55 LRRC58 LRRC59 LRRC63 LRRC7 LRRC71 LRRC74A LRRC8D LRRCC1
LRRFIP2 LRRK1 LRRK2 LRRN1 LRRN2 LRRTM1 LRRTM4 LRTM1 LRTM2 LSAMP LSAMP-AS1 LSM1P1 LSM2 LSM3 LSM3P1 LSM3P3 LSM4 LSM7 LSM8 LSP1P3 LST1 LTA LTA4H LTAP1 LTB
LTBP1 LTBP3 LTF LTV1P1 LURAP1L LUZP1 LUZP2 LUZP6 LVRN LXN LY6G5B LY6G5C LY75 LY75-CD302 LY86-AS1 LYAR LYN LYPD6B LYPLA1P3 LYPLAL1 LYRM4 LYSMD4 LYZL1 LYZL2 LYZL4
M1AP MAB21L3 MACIR MACROD1 MACROD2 MACROH2A2 MAD1L1 MAD2L1 MAEL MAF MAFB MAGI1 MAGI1-AS1 MAGI1-IT1 MAGI2 MAGI2-AS3 MAGI3 MAGOH3P MAIP1 MAJIN MALRD1 MALT1 MAML2 MAML3 MAN1A2
MAN1C1 MAN2A1 MAN2B2 MANCR MANEA MANEA-DT MANSC1 MAP1LC3B MAP1S MAP2 MAP2K5 MAP2K6 MAP3K1 MAP3K13 MAP3K21 MAP3K3 MAP3K4 MAP3K7 MAP4K3 MAPK10 MAPK13 MAPK14 MAPK6P1 MAPK6P2 MAPK6P4
MAPKAPK2 MAPKAPK5P1 MAPKBP1 MAPRE1P1 MAPRE1P2 MAPRE2 MAPT MAPT-AS1 MARCHF1 MARCHF10 MARCHF2 MARCHF3 MARCHF5 MARCHF7 MARCHF8 MARCKSP1 MARK2P11 MARK2P12 MARK2P14 MARK2P15 MARK3P2 MARVELD1 MAST4 MAT1A MAT2B
MATN1 MATN4 MB21D2 MBD2 MBL2 MBNL2 MBOAT7 MBP MBTD1 MC2R MC3R MC5R MCC MCCC2 MCEE MCF2L MCFD2 MCFD2P1 MCHR2 MCHR2-AS1 MCM5 MCPH1 MCTP1 MCTP2 MCUB
MCUR1 MDFIC MDGA2 ME1 ME2P1 MEAF6P1 MEAK7 MECOM MED10 MED12L MED13L MED15 MED15P4 MED16 MED27 MED28P8 MED30 MED6P1 MEDAG MEF2A MEF2C MEF2C-AS1 MEG3 MEG9 MEGF10
MEGF11 MEGF6 MEI4 MEIS1 MEIS3 MEMO1 MEMO1P2 MEMO1P3 MEOX1 MEOX2 MEPE MERTK MESTP3 MESTP4 MET METTL15 METTL16 METTL24 METTL25 METTL4 MEX3B MFAP2 MFAP3L MFGE8 MFHAS1
MFN1 MFSD2B MGAT4C MGAT5 MGAT5B MGC12916 MGC27345 MGC34796 MGLL MGME1 MGMT MGST2 MGST3 MIA2 MICAL2 MICAL3 MICALL2 MICF MICG MICOS10-NBL1 MIMS2 MINAR1 MINAR2 MINDY3 MIPEP
MIPEPP2 MIPOL1 MIR100 MIR101-2 MIR1178 MIR1202 MIR1208 MIR1233-2 MIR1237 MIR124-2HG MIR1251 MIR1252 MIR1255B1 MIR1258 MIR1263 MIR1269A MIR1273C MIR1275 MIR1289-2 MIR1302-7 MIR1305 MIR133B MIR1343 MIR135A2 MIR145
MIR146A MIR147A MIR148A MIR153-1 MIR17HG MIR181A1HG MIR187 MIR190A MIR205 MIR206 MIR211 MIR218-1 MIR2467 MIR29A MIR29B2 MIR302E MIR30B MIR30D MIR3121 MIR3125 MIR3129 MIR3130-2 MIR3135B MIR3141 MIR3144
MIR3151 MIR3161 MIR3164 MIR3169 MIR3194 MIR3201 MIR3591 MIR3605 MIR3610 MIR3622A MIR3658 MIR3659 MIR365B MIR3660 MIR3664 MIR3666 MIR3667 MIR3667HG MIR3668 MIR3685 MIR3686 MIR3688-2 MIR3714 MIR378C MIR378J
MIR383 MIR3924 MIR3976 MIR422A MIR4262 MIR4266 MIR4268 MIR4270 MIR4272 MIR4275 MIR4276 MIR4278 MIR4290 MIR4291 MIR4296 MIR4297 MIR4299 MIR4300 MIR4301 MIR4303 MIR4307 MIR4316 MIR4417 MIR4419B MIR4422
MIR4424 MIR4425 MIR4428 MIR4432 MIR4444-1 MIR4445 MIR4458 MIR4459 MIR4460 MIR4464 MIR4465 MIR4468 MIR4470 MIR4471 MIR4472-1 MIR4472-2 MIR4475 MIR4493 MIR4494 MIR4495 MIR4523 MIR4525 MIR4532 MIR4535 MIR4633
MIR4634 MIR4642 MIR4643 MIR4644 MIR4652 MIR4660 MIR4662A MIR4674 MIR4675 MIR4679-1 MIR4687 MIR4689 MIR4693 MIR4694 MIR4704 MIR4706 MIR4719 MIR4720 MIR4747 MIR4757 MIR4775 MIR4778 MIR4785 MIR4786 MIR4790
MIR4794 MIR4801 MIR5000 MIR5007 MIR5011 MIR5186 MIR5187 MIR5197 MIR520A MIR526B MIR548AD MIR548AE1 MIR548AG1 MIR548AG2 MIR548AI MIR548AK MIR548AL MIR548AP MIR548AQ MIR548AU MIR548AV MIR548BA MIR548F1 MIR548G MIR548H3
MIR548H4 MIR548L MIR548S MIR548X MIR548X2 MIR548Y MIR551A MIR5572 MIR5579 MIR5591 MIR5692B MIR5692C1 MIR5704 MIR573 MIR579 MIR585 MIR587 MIR6069 MIR6072 MIR6076 MIR6078 MIR6082 MIR6090 MIR6124 MIR6130
MIR620 MIR629 MIR646 MIR646HG MIR6720 MIR6731 MIR6772 MIR6774 MIR6780B MIR6801 MIR6804 MIR6831 MIR6839 MIR6870 MIR6880 MIR7154 MIR7159 MIR7160 MIR744 MIR7702 MIR7848 MIR7849 MIR7850 MIR7977 MIR802
MIR8054 MIR8056 MIR8060 MIR8062 MIR8063 MIR8070 MIR8079 MIR8081 MIR8084 MIR8086 MIR873 MIR9-1HG MIR921 MIR924HG MIR92A1 MIR944 MIR99AHG MITF MKI67 MKLN1 MKNK2P1 MKRN6P MLANA MLC1 MLIP-IT1
MLLT3 MME MMP14 MMP15 MMP2 MMRN1 MMS19 MMUT MN1 MND1 MNS1 MNX1-AS1 MOB1AP1 MOCOS MOCS1 MOCS3P2 MOG MON1B MORC3 MORF4L1P2 MOXD2P MPHOSPH10 MPHOSPH6 MPIG6B MPO
MPP3 MPP7 MPPE1P1 MPPED1 MPPED2 MPRIP MPZ MRC1 MRE11 MREG MRGBP MRGPRG MROCKI MROH4P MROH5 MROH8 MRPL11P2 MRPL11P3 MRPL19 MRPL2P1 MRPL32 MRPL35P2 MRPL42 MRPL42P4 MRPL45P1
MRPL46 MRPL49P2 MRPL50P1 MRPL50P4 MRPL51P1 MRPL52 MRPL57P1 MRPL57P6 MRPS11P1 MRPS16P1 MRPS17P3 MRPS18CP2 MRPS18CP6 MRPS21P2 MRPS21P5 MRPS22 MRPS23 MRPS31P1 MRPS33 MRPS33P2 MRPS35P1 MRPS35P3 MRPS36P1 MRPS36P2 MRPS36P3
MRPS36P5 MRPS6 MRPS6P4 MRPS9 MRRF MRS2P1 MRS2P2 MRTFB MS4A15 MSANTD2P1 MSC MSC-AS1 MSGN1 MSH2 MSH4 MSH5 MSH5-SAPCD1 MSH6 MSI2 MSL1 MSLN MSNP1 MSR1 MSRA MT1P1
MTA1 MTARC1 MTCH1 MTCL1P1 MTCL3 MTCO2P1 MTCO3P1 MTDH MTERF1 MTERF3 MTF2 MTFP1 MTHFD1 MTHFD2P4 MTHFD2P5 MTHFSD MTIF3 MTL3P MTMR7 MTND1P24 MTND1P36 MTND2P14 MTND2P19 MTND2P20 MTND2P30
MTND2P31 MTND2P4 MTND2P7 MTND2P8 MTND2P9 MTND3P2 MTND3P7 MTND4P13 MTND4P18 MTND4P25 MTND4P28 MTND4P3 MTND5P1 MTND5P10 MTND5P15 MTND5P17 MTND5P18 MTND5P21 MTND5P27 MTND5P3 MTND5P30 MTND5P4 MTND5P8 MTNR1B MTPN
MTRNR2L12 MTRNR2L5 MTRNR2L9 MTSS1 MTUS2 MTX3 MUC19 MUC21 MUCL1 MUCL3 MUL1 MUPP MVB12B MX2 MYBL1 MYBPC1 MYBPC3 MYCBP2-AS1 MYCN MYEOV MYH14 MYH15 MYH2 MYH3 MYH7B
MYH9 MYL10 MYL12B MYL6P1 MYL6P3 MYLIP MYLK MYO15B MYO16 MYO16-AS1 MYO18B MYO1D MYO1E MYO1H MYO3B MYO5B MYO7A MYOCD MYOF MYOM2 MYOZ2 MYRFL MYRIP MYSM1 MYT1
MYT1L MYT1L-AS1 NAA11 NAALADL2 NAB1 NABP1 NACA2 NACA4P NACAP2 NACAP7 NACAP9 NAF1 NAIF1 NALCN NALCN-AS1 NALF1 NALF1-IT1 NALT1 NAMPT NAMPTP1 NANOGNBP1 NANOGP1 NANOGP8 NAP1L1 NAP1L4P3
NAPGP1 NAPGP2 NAPSB NARF NASPP1 NATD1 NATP NAV1 NAV3 NBAT1 NBEA NBL1 NCAM1 NCAPD2P1 NCAPH NCF4 NCK2 NCKAP1L NCKAP5 NCOR1 NCOR2 NCR3 NCSTN NCSTNP1 NDC1
NDE1P1 NDFIP1 NDFIP2 NDRG1 NDRG2 NDRG4 NDST3 NDST4 NDUFA10 NDUFA12P1 NDUFA3 NDUFA3P3 NDUFA5P3 NDUFA5P5 NDUFA5P6 NDUFA5P9 NDUFAF1 NDUFAF4 NDUFAF4P2 NDUFB8P3 NDUFC2-KCTD14 NDUFV1 NDUFV3 NEBL NECAB2
NECTIN3 NECTIN3-AS1 NEDD1 NEDD9 NEFH NEFM NEGR1 NEIL2 NEIL3 NEK10 NEK11 NEK2 NEK6 NEK7 NELFCD NELL1 NELL2 NEMP2 NENFP2 NEO1 NETO2 NEURL1 NEUROD1 NEUROD4 NEUROG3
NF2 NFASC NFAT5 NFATC1 NFATC2 NFE2 NFE2L3 NFIA NFIA-AS2 NFIB NFKBIZ NFU1P1 NFU1P2 NFYAP1 NFYB NGF NHEJ1 NHLRC3 NHP2P2 NHSL1 NID1 NID2 NIM1K NIN NIPA2P1
NIPA2P3 NIPA2P5 NIPAL2 NIPBL NIPSNAP1 NKAIN2 NKAIN3 NKTR NKX2-2 NKX6-1 NLGN1 NLGN2 NLN NLRC5 NLRP1 NLRP10 NLRP11 NLRP5 NLRP9P1 NMBR NME1 NME1-NME2 NME1P1 NMNAT1P4 NMNAT2
NMNAT3 NMT2 NMTRL-TAA2-1 NMTRV-TAC1-1 NMUR1 NOAZFP NOCT NOD1 NOL10 NOM1 NOP14 NOP14-AS1 NOS1 NOS1AP NOTO NOVA1 NOX3 NOX5 NPAP1 NPAP1P3 NPAP1P4 NPAP1P6 NPAS3 NPBWR1 NPHP3-AS1
NPIPA7 NPIPB5 NPM1P1 NPM1P10 NPM1P18 NPM1P19 NPM1P28 NPM1P31 NPM1P38 NPM1P40 NPM1P42 NPM1P46 NPM1P48 NPM1P5 NPM1P6 NPR3 NPSR1 NPSR1-AS1 NPTX1 NPTX2 NPVF NQO2 NR2C2 NR2F2-AS1 NR3C1
NR3C1P1 NR3C2 NR4A1 NR4A2 NR5A2 NRAD1 NRARP NRBF2 NRBF2P1 NRBF2P4 NREP NREP-AS1 NRF1 NRG1 NRG2 NRG3 NRG4 NRIP1 NRON NRP1 NRP2 NRXN1 NRXN3 NSD1 NSMCE3
NSMCE4A NSUN2 NT5C1B NT5C3AP1 NTAQ1 NTF3 NTM NTM-IT NTMT1 NTN1 NTNG1 NTPCR NTRK1 NTRK2 NTRK3-AS1 NUBPL NUCKS1 NUDCD1 NUDT12 NUDT14 NUDT21P1 NUDT6 NUDT7 NUDT9P1 NUF2
NUFIP1P1 NUGGC NUMA1 NUMB NUMBL NUP155 NUP210 NUP93 NUS1P2 NUS1P4 NUSAP1 NUTM2D NXN NXPE1 NXPH1 NXT1P1 OACYLP OASL OAT OBI1-AS1 OCA2 OCLN OFCC1 OFD1P17 OGDH
OGG1 OLA1 OLAH OLFM1 OLFM2 OLFM4 OMP ONECUT1 OPA1-AS1 OPA3 OPCML OPN3 OPN4 OPN5 OPRM1 OPTN OR10A3 OR10J4 OR10J5 OR10J6P OR10K2 OR10T1P OR10T2 OR10V7P OR10X1
OR10Z1 OR11H4 OR11M1P OR1A1 OR1AB1P OR1D2 OR1D5 OR1E3 OR2A25 OR2A5 OR2AJ1 OR2AL1P OR2AQ1P OR2BH1P OR2C1 OR2M2 OR2M5 OR2T1 OR2T4 OR2T6 OR2T8 OR2V1 OR2V2 OR2W5 OR4A48P
OR4B1 OR4C49P OR4C50P OR4E2 OR4K6P OR4N2 OR4R1P OR51A10P OR51A1P OR51B6 OR51I1 OR51I2 OR51M1 OR52D1 OR52N2 OR52N3P OR52P1 OR52R1 OR52U1P OR52X1P OR52Y1P OR52Z1 OR56B4 OR5AK2 OR5AK3P
OR5AL1 OR5AL2P OR5BP1P OR5M2P OR5M3 OR5M6P OR5M7P OR5M8 OR5M9 OR6C65 OR6C66P OR6C73P OR6M1 OR6M3P OR6N1 OR6N2 OR6X1 OR7E101P OR7E2P OR7E31P OR7E35P OR7E90P OR7E94P OR7K1P OR8U1
OR8U3 ORAI1 ORC1 OSBP2 OSBPL10 OSBPL11 OSBPL2 OSBPL3 OSBPL5 OSBPL9P3 OSBPL9P4 OSBPL9P6 OSCAR OSTF1 OSTF1P1 OTOF OTOGL OTOL1 OTOR OTOS OTP OTUD4P1 OTUD7A OTX2-AS1 OTX2P1
OVGP1 OVOS2P OXR1 OXT OXTR P2RX2 P2RX7 P2RY1 P2RY14 P2RY2 P3H2 P3H2-AS1 P4HTM PA2G4P2 PA2G4P3 PA2G4P5 PA2G4P6 PABPC1P11 PACC1 PACRG PACRGL PACS1 PADI3 PAFAH1B1 PAG1
PAH PAIP2B PAK5 PALLD PALM2AKAP2 PALMD PALS2 PAMR1 PANK1 PAPLN PAPOLA PAPOLG PAPPA PAPPA2 PAQR9 PARD3B PARD6B PARM1 PARP1P2 PARP4 PARP8 PARVB PATE1 PATJ PATZ1
PAWR PAX1 PAX5 PAX6-AS1 PAX7 PBX1 PBX2P1 PBX3 PCA3 PCAT1 PCAT14 PCAT4 PCAT5 PCBD1 PCBP2P3 PCBP3 PCCB PCDH15 PCDH7 PCDH9 PCDHB10 PCDHB12 PCDHB13 PCDHB14 PCDHB16
PCDHB17P PCDHB19P PCDHB6 PCDHB9 PCDHGA1 PCDHGA10 PCDHGA11 PCDHGA12 PCDHGA2 PCDHGA3 PCDHGA4 PCDHGA5 PCDHGA6 PCDHGA7 PCDHGA8 PCDHGA9 PCDHGB1 PCDHGB2 PCDHGB3 PCDHGB4 PCDHGB5 PCDHGB6 PCDHGB7 PCED1B PCGEM1
PCK1 PCLO PCM1 PCMTD1 PCMTD1P3 PCNPP3 PCNT PCNX2 PCP2 PCP4 PCSK1 PCSK2 PCSK5 PCSK9 PCTP PDC PDCD10 PDCL PDE10A PDE1C PDE3A PDE4B PDE4D PDE5A PDE6H
PDE7A PDE7B PDE8A PDE9A PDGFC PDGFRA PDGFRB PDHA2 PDIA6 PDK1 PDK1P1 PDK4 PDLIM1 PDPR PDRG1 PDS5A PDSS2 PDZD2 PDZK1 PDZRN3 PEAR1 PEBP1P3 PECAM1 PEDS1 PEDS1-UBE2V1
PELI2 PER3P1 PERP PES1P1 PFDN4 PFKP PFN1P10 PFN1P8 PGAM1P1 PGAM1P5 PGAM4P2 PGAM5P1 PGAP4 PGBD3P1 PGBD4P4 PGBD4P8 PGBD5 PGCKA1 PGDP2 PGF PGM1 PGM2L1 PGM3 PGM5 PGPEP1
PGR PHACTR2 PHACTR3 PHB1P14 PHC2 PHF14 PHF2 PHF20 PHF21A PHF5A PHF5AP5 PHKG1 PHKG1P1 PHKG1P3 PHLDA1 PHLDA3 PHLDB2 PHLDB3 PHLPP1 PHOSPHO2-KLHL23 PHOX2B PHTF2 PHYKPL PI15 PI16
PI4K2B PIAS1 PID1 PIEZO1 PIEZO1P1 PIEZO2 PIGHP1 PIGO PIK3AP1 PIK3C2G PIK3CB PIK3CG PIK3R2 PIM1 PINX1 PIP4K2B PIP5K1B PIRT PISRT1 PITPNC1 PITPNM3 PITRM1-AS1 PIWIL1 PIWIL3 PKD1L2
PKD1L3 PKD2L1 PKD2L2 PKDCC PKHD1 PKIA PKIB PKNOX2 PKP2 PLA2G12A PLA2G2C PLA2G2D PLA2G4A PLAAT1 PLAAT5 PLB1 PLBD1 PLCB1 PLCB2 PLCB4 PLCE1 PLCG2 PLCH1 PLCL1 PLCXD2
PLD5 PLEK PLEKHA5 PLEKHA7 PLEKHG1 PLEKHG5 PLEKHH2 PLEKHM3 PLEKHS1 PLG PLIN2 PLIN3 PLK2 PLOD2 PLOD3 PLPP3 PLPP4 PLPP6 PLPPR2 PLPPR4 PLSCR5 PLUT PLXDC1 PLXDC2 PLXNA1
PLXNA2 PLXNA4 PLXNB1 PLXNC1 PLXND1 PMCH PNLIPRP2 PNLIPRP3 PNN PNOC PNPLA1 PNPLA6 PNPT1 POC1B PODXL POGLUT2P1 POLD2P1 POLD3 POLR1F POLR1H POLR1HASP POLR2A POLR2K POLR2M POLR2MP1
POLR3A POLR3G POLR3H POLR3K POLR3KP2 POLRMT POM121L12 POM121L13P POM121L2 POMC POMZP3 PON1 POP1 POT1 POTEA POTEKP POU2AF2 POU4F2 POU4F3 POU5F1P2 POU6F2 PP2D1 PPA2 PPARD PPARG
PPARGC1A PPARGC1B PPEF2 PPFIA1 PPFIA4 PPFIBP1 PPIAP10 PPIAP14 PPIAP15 PPIAP17 PPIAP21 PPIAP22 PPIAP23 PPIAP24 PPIAP33 PPIAP7 PPIAP9 PPIE PPIG PPIGP1 PPIH PPIL2 PPL PPM1A PPM1AP1
PPM1B PPM1E PPM1G PPM1H PPP1R12A PPP1R12B PPP1R12C PPP1R13B PPP1R14BP2 PPP1R14C PPP1R16A PPP1R17 PPP1R18 PPP1R1AP1 PPP1R1C PPP1R21 PPP1R2P1 PPP1R2P2 PPP1R2P5 PPP1R3B PPP1R42 PPP1R9A PPP1R9B PPP2CB PPP2R2B
PPP2R3A PPP2R5E PPP3CA PPP4R2 PPP5D1P PPP6R1 PPP6R3 PRAG1 PRAMEF12 PRDM1 PRDM10 PRDM11 PRDM12 PRDM13 PRDM16 PRDM2 PRDM5 PRDM6 PRDM8 PRDM9 PRDX1P1 PRDX2P4 PRDX4P2 PRELID1P4 PRELID2
PRELID3A PREP PREX1 PRICKLE2 PRICKLE2-AS1 PRICKLE2-AS3 PRIM2 PRIMA1 PRKAG2 PRKAG2-AS1 PRKAR1A PRKAR1B PRKAR2B PRKCA PRKCB PRKCE PRKCH PRKCI PRKCQ PRKD1 PRKD2 PRKG1 PRKG2 PRKN PRKXP1
PRL PRLHR PRLR PRMT5P1 PRMT6 PRMT8 PRMT9 PRND PRNT PROK2 PROM1 PROS2P PROX1-AS1 PROX2 PRPF18 PRPF38AP1 PRPF38AP2 PRPF6 PRPS1P1 PRPSAP2 PRR16 PRR18 PRR23E PRR5 PRR5-ARHGAP8
